# R2TP complex

Organism: Drosophila melanogaster
Source: Gene Ontology annotations
Aspect: cellular component
Evidence codes: IBA biological aspect of ancestor; IDA direct assay

A highly conserved protein complex comprised of two ATP-dependent DNA helicases (Rvb1p and Rvb2p in yeast, Pontin52 and Reptin52 in humans), Pih1p in yeast or PIH1D1 in humans, and Tah1 in yeast or RPAP3 in humans. The complex associates with Hsp90 and is thought to have a role in assembly of large protein or protein/nucleic acid complexes. In this role it is involved in multiple processes such as box C/D snoRNP biogenesis, phosphatidylinositol-3 kinase-related protein kinase (PIKK) signaling, RNA polymerase II assembly, and others.

Genes annotated directly (4):
- Dnaaf4 (Dynein axonemal assembly factor 4): part of, IDA PMID:35873488
- Dnaaf6 (Dynein axonemal assembly factor 6): part of, IDA PMID:35873488
- pont (pontin): part of, IDA PMID:35873488; IBA
- rept (reptin): part of, IDA PMID:35873488; IBA

Identifier: GO:0097255
Parent terms: is a protein-containing complex
